Organism: Schizosaccharomyces pombe
Source: Gene Ontology annotations
Aspect: cellular component
Evidence codes: IDA direct assay; NAS non-traceable author statement

Genes annotated directly (2):
- map4 (agglutination protein Map4): is active in, IDA PMID:16857197
- SPOM_SPCC306.11 (uncharacterized protein): is active in, NAS

GO term: external side of fungal-type cell wall
The side of the fungal-type cell wall that is opposite to the side that faces the cell and its contents.
Identifier: GO:0070263
Parent terms: is a external side of cell wall; part of fungal-type cell wall
